Disease: cerebellar ataxia, impaired intellectual development, and dysequilibrium syndrome
Species: Drosophila melanogaster
Database: Alliance of Genome Resources disease annotations
Description: A syndrome characterized by congenital onset of nonprogressive cerebellar ataxia, disturbed equilibrium, and mental retardation, associated with cerebellar hypoplasia.
Identifier: DOID:0050997
Synonyms: autosomal recessive cerebellar ataxia with mental retardation; autosomal recessive cerebellar hypoplasia with cerebral gyral simplification; CAMRQ; CAMRQ syndrome; cerebellar ataxia and mental retardation with or without quadrupedal locomotion; cerebellar ataxia, mental retardation, and disequilibrium syndrome
Parent terms: is a autosomal recessive cerebellar ataxia; is a intellectual disability; is a syndrome
Child terms with annotated genes: cerebellar ataxia, impaired intellectual development, and dysequilibrium syndrome 1 (2); cerebellar ataxia, impaired intellectual development, and dysequilibrium syndrome 2 (1); autosomal recessive spinocerebellar ataxia 34 (6); cerebellar ataxia, impaired intellectual development, and dysequilibrium syndrome 4 (1)
Evidence codes: IEA electronic annotation

Associated genes (5):
- ATP8A (ATPase 8A): implicated via orthology, IEA based on Atp8a2 (Mmu)
- betaTub56D (beta-Tubulin at 56D): implicated via orthology, IEA based on TUB2 (Sce)
- betaTub60D (beta-Tubulin at 60D): implicated via orthology, IEA based on TUB2 (Sce)
- betaTub85D (beta-Tubulin at 85D): implicated via orthology, IEA based on TUB2 (Sce)
- betaTub97EF (beta-Tubulin at 97EF): implicated via orthology, IEA based on TUB2 (Sce)

Further genes annotated to more specific terms (9):
- LpR2 (Lipophorin receptor 2)
- CAH9 (Carbonic anhydrase 9)
- Wdr81 (WD repeat domain 81)
- CAH7 (Carbonic anhydrase 7)
- LpR1 (Lipophorin receptor 1)
- CAH16 (Carbonic anhydrase 16)
- CAH8 (Carbonic anhydrase 8)
- CAH6 (Carbonic anhydrase 6)
- CAH5 (Carbonic anhydrase 5)
